Organism: Homo sapiens
Source: miEAA, GO Annotations indirect mature

microRNAs (38):
hsa-miR-1471, hsa-miR-4781-3p, hsa-miR-7158-3p, hsa-miR-595, hsa-miR-1183, hsa-miR-6887-3p, hsa-miR-501-5p, hsa-miR-223-3p, hsa-miR-150-5p, hsa-miR-653-5p, hsa-miR-548az-5p, hsa-miR-4313, hsa-miR-5009-3p, hsa-miR-6882-3p, hsa-miR-567, hsa-miR-146a-5p, hsa-miR-450a-5p, hsa-miR-6867-5p, hsa-miR-145-5p, hsa-miR-147a, hsa-miR-1292-3p, hsa-miR-6818-5p, hsa-miR-140-5p, hsa-miR-34a-5p, hsa-miR-297,
hsa-miR-223-5p, hsa-miR-7108-3p, hsa-miR-615-3p, hsa-miR-203a-3p, hsa-miR-324-3p, hsa-miR-4693-5p, hsa-miR-155-5p, hsa-miR-1913, hsa-miR-203b-3p, hsa-miR-548t-5p, hsa-miR-500a-5p, hsa-miR-605-5p, hsa-miR-335-5p

microRNA set: metanephric mesenchymal cell proliferation involved in metanephros development (GO:0072136)
